Abnormal Neural Tube Closure MP:0003720
Mus musculus, Enrichr library MGI Mammalian Phenotype Level 4 2024

Set type: genes associated with a phenotype
Resource: http://www.informatics.jax.org/

Genes (128):
Psmg1 Nsmce2 Got2 Lrp6 Wls Sox4 Lamc1 Snx3 Rad9a Grhl3 Ift43 Asf1a Brd2 Slc30a9 Dhx29 Sptan1 Bbox1 Tet1 Hibch Itpk1 Tbx20 Mdh2 Efna5 Zmym2 Specc1l
Men1 Fbxw7 Ctnnal1 Alg10 Ift140 Ptch1 Ankmy2 Kat2a Greb1l Isyna1 Nog Rab23 Pole2 Ccnf Prrc2c Utp4 Slc40a1 Trim28 Glmn Ift172 Junb Pax2 Dennd1a Afdn Pibf1
Strap Atp1b3 Laptm4b Pigq Mdm4 Kdm6a Atp1b1 Xrcc2 Slc25a1 Alkbh1 Scube1 Fuz Gli2 Sfmbt2 Ints10 Ranbp1 Ndufb5 Csk Sufu Dsp Csnk2a1 Arpc1a Fgfr1 Slc35b4 Slc39a4
THUMPD3-AS1 Sec24b Scrib Nat1 Pygo2 Celsr1 Slc25a32 Kif3a Cdk8 Casp9 Cecr2 Anapc15 Inpp5e Pcsk5 Epcam Tmem132a Nr6a1 Brap Spint2 Mthfd1 Pkmyt1 Lmo4 Dnaaf2 Stk11 Arhgap35
Grhl2 Vcl Fadd Ubc Krit1 Pcnp Cgn Ipo9 Ybx1 Opa1 Tfap2a Egr1 Bmp4 Fhod3 Flrt3 Adar Znrf3 Ambra1 Sass6 Jarid2 Plagl1 Pnpla6 Uqcc3 Taf12 Trpm6
Vangl2 Pcgf1 Uhrf1
